Organism: Homo sapiens
Source: Harmonizome dataset GO Biological Process Annotations 2025
Set type: biological process
Association: gene-biological process associations from curated gene annotations
Measurement: association by literature curation

Genes (14):
PCSK9, SDCBP, WDR54, MTMR2, ANKRD13D, ATXN2, RIN3, NECAB2, ANKRD13B, UBQLN2, LRPAP1, ANKRD13A, ANXA2, LLGL1

Gene list: negative regulation of receptor internalization
Any process that stops, prevents, or reduces the frequency, rate or extent of receptor internalization. (Gene Ontology, GO_0002091)
Link: http://amigo.geneontology.org/amigo/term/GO:0002091
